Organism: Homo sapiens
Source: ChEA3 tissue library, skin
Content: genes co-expressed with the factor in samples of this tissue

Co-expressed genes (300):
RP1-72A23.3, C6orf163, TMEM191C, MITD1, EEF1A1P36, ACTG1P24, CNEP1R1, RP11-106J23.1, RP11-64K7.1, RP11-229P13.2, RUNX1T1, LILRA2, STRN3, GP2, RP11-648O15.1, CTC-543D15.1, NBPF17P, SEC22B, ACTG1P11, ACTG1P2, ATP5F1AP3, ZNF226, WBP2NL, RPS16P9, SAR1A,
SYNJ2BP, TSGA13, PSME2P2, BCL10, ANKRD10, CSTL1, CFAP97D1, DMBT1L1, RP11-9D8.1, RPSAP10, CSNK1A1, DDX50P1, SLC24A2, SVOP, SLC30A2, GAPDHP20, ZNF385C, RD3, RP11-10I6.2, EXOG, IYD, AC006386.1, AC012005.1, FRG1JP, AC010886.2,
IAH1, KCTD19, LYL1, RP11-169K16.8, AC016712.1, MARCKSL1P2, RP11-566K19.12, PHKG1, MORF4L1, EEF1A1P28, RP11-490K7.1, SLA2, RPS6P20, CTD-2073O6.1, TLK1, SLC35G2, GAPDHP74, EEF1A1P8, BICC1, WDR35, KRT18P56, NDUFB4P3, FOXL2NB, ZNF570, CTD-2267D19.4,
GPR83, MOGAT3, ZNF563, RPL15P18, RBMS3, EEF1A1P14, RP11-288E14.2, SLC22A11, ABHD1, MKRN9P, WDR17, SPATA33, NLRP12, RNF207, ANXA2P2, APOC1P1, SKP1, SPIRE2, NOS2P3, GAPDHP71, ART3, PRR27, ZNF835, RPS10P2, OTUD6A,
RP11-111F16.2, SH2D6, UBE2V2, RBBP5, GAPDHP72, RFTN2, PRPF39, RPL7P50, RP11-553P9.1, SDHD, RTBDN, MARCKS, CACNG8, PCDHA9, LRRC37A9P, PPWD1, AC073465.2, SCN11A, RP5-988G15.1, RSPH10B2, CLEC4C, PDCD6IPP2, CYP3A43, RP4-725G10.3, SPATA31C1,
GSTT4, HMGB1P39, FTLP5, RP11-294O2.1, PON2, FNIP1, CAPZA1, RP11-864J10.2, CHP1, FAM204A, ANXA2P3, ATRX, UBE4A, EEF1A1P2, VENTXP4, GPR37L1, PRXL2C, TMEM263, EXOGP1, NAP1L6P, MIER1, SPCS2P4, EEF1GP1, AL357140.1, RP11-420H19.3,
TTC39C, LRTM1, DRC8, OSTC, NWD1, RPL5P30, CTC-539A10.7, RP11-266L9.1, ZFP37, TMX1, AP005901.1, C6orf62, ACSL6, FBXW12, STMND1, SNX5P1, BAG4, TMEM213, CDH17, BCL2L15, OTOA, HSP90AA6P, RP11-74M13.4, DPY19L1P1, RP11-889L3.1,
CALM2P3, PLEKHD1, ST13P15, EIF2S3, TVP23C, MED15P9, AC110926.4, AC019097.7, DOCK5, AK9, FER1L5, ACOXL, Z97634.3, TWSG1, RP11-439L8.2, FRRS1L, RPL7P7, VENTX, GIN1, IFT20, DCUN1D4, CIBAR1, AMD1P4, ZNF610, TLCD3B,
ARID5B, RP4-635E18.9, SERPINA10, RPS3AP40, NANOGP1, GAPDHP55, TMEM239, FTLP3, MAEL, MAGEB10, MTCO1P53, RAP2B, ZNF738, CHRNB3, TLR10, RP11-153I24.5, RPS18P12, SRP9, RPL15P20, DOCK8-AS1, MDS2, AP006285.1, AP006285.2, XX-CR54.1, ZNF602P,
ANXA2P1, RP4-612B15.2, LCN15, CSPP1, SIGLEC10, C8orf44, RPL3P1, CIROZ, RPL5P1, ZC3H10, CTTN, LGSN, SMU1, RP11-113D6.10, ZNF225, RP11-611O2.3, PINLYP, HNRNPH1, STRC, EEF1B2P6, PPP1CB, MTND3P23, ZNF486, NPM1P22, RP11-267J23.1,
MTND4LP7, MYT1L, TAS2R4, CDH18, ZFP82, GUSBP2, RP11-466F5.6, WSB1, ADRA1A, SLC16A4, SEPTIN14, RP11-124D2.7, USHBP1, CTD-2158P22.1, KLF4P1, EEF1A1P25, RP11-2A1.1, XKR5, TSLIG1, KLRK1, RP11-849H4.2, IFIT5, RPS20P22, AC145141.1, RP11-111M22.2,
EEF1A1P38, PSG10P, RP11-274E7.2, ZDHHC8BP, AC018738.2, GAPDHP64, CLLU1, TMEM33, RP11-266I3.1, IL10, IFT25, RP11-390M11.1, RP11-51C14.1, SUPT20H, PSMD10, ATG12, IFITM2, RP11-114M5.3, RPL7P47, RPAIN, ANXA13, TSPYL1, FAM227A, CFI, PNISR

Transcription factor: NR2C1 (nuclear receptor subfamily 2 group C member 1)
